Barrett's esophagus
Mus musculus, Alliance of Genome Resources disease annotations

An esophageal disease characterized by a change of normal esophageal squamous epithelium to a columnar and intestinal-type epithelium.

Identifier: DOID:9206
Synonyms: Barrett's esophagus with esophagitis; Barrett's oesophagus; Barrett's Syndrome; Barrett's ulcer of esophagus; Barrett epithelium; Barrett esophagus
Parent terms: is a esophageal disease; is a Digestive System Abnormalities
Evidence codes: IEA electronic annotation; TAS traceable author statement

Associated genes (26):
- Becn1 (beclin 1, autophagy related): marker via orthology, IEA based on BECN1 (Hsa); IEA based on Becn1 (Rno)
- Cdkn1a (cyclin dependent kinase inhibitor 1A): marker via orthology, IEA based on CDKN1A (Hsa)
- Gpx7 (glutathione peroxidase 7): implicated via orthology, IEA based on GPX7 (Hsa)
- Gpx3 (glutathione peroxidase 3): implicated via orthology, IEA based on GPX3 (Hsa)
- Rad21 (RAD21 cohesin complex component): implicated via orthology, IEA based on RAD21 (Hsa)
- Mmp12 (matrix metallopeptidase 12): implicated via orthology, IEA based on MMP12 (Hsa)
- Cthrc1 (collagen triple helix repeat containing 1): implicated via orthology, IEA based on CTHRC1 (Hsa)
- Cdx2 (caudal type homeobox 2): marker via orthology, IEA based on CDX2 (Hsa)
- Ptges (prostaglandin E synthase): marker via orthology, IEA based on Ptges (Rno)
- Gata6 (GATA binding protein 6): marker via orthology, IEA based on GATA6 (Hsa)
- Mki67 (antigen identified by monoclonal antibody Ki 67): marker via orthology, IEA based on MKI67 (Hsa)
- Mmp1a (matrix metallopeptidase 1a (interstitial collagenase)): implicated via orthology, IEA based on MMP1 (Hsa)
- Vdr (vitamin D (1,25-dihydroxyvitamin D3) receptor): implicated via orthology, IEA based on VDR (Hsa)
- Msr1 (macrophage scavenger receptor 1): implicated via orthology, IEA based on MSR1 (Hsa)
- Igfbp3 (insulin-like growth factor binding protein 3): marker via orthology, IEA based on IGFBP3 (Hsa)
- Smo (smoothened, frizzled class receptor): implicated via orthology, IEA based on Smo (Rno)
- Foxp1 (forkhead box P1): implicated via orthology, IEA based on FOXP1 (Hsa)
- Ptgs2 (prostaglandin-endoperoxide synthase 2): implicated via orthology, IEA based on Ptgs2 (Rno) | marker via orthology, IEA based on PTGS2 (Hsa)
- Ascc1 (activating signal cointegrator 1 complex subunit 1): implicated via orthology, IEA based on ASCC1 (Hsa)
- Vsig10l (V-set and immunoglobulin domain containing 10 like): implicated, TAS (Vsig10l<em1Guda>) PMID:41611715; TAS (Vsig10l<em2Guda>) PMID:41611715
- Mir223 (microRNA 223): marker via orthology, IEA based on MIR223 (Hsa)
- Mmp1b (matrix metallopeptidase 1b (interstitial collagenase)): implicated via orthology, IEA based on MMP1 (Hsa)
- Bmp4 (bone morphogenetic protein 4): marker via orthology, IEA based on BMP4 (Hsa), Bmp4 (Rno)
- Muc2 (mucin 2): marker via orthology, IEA based on MUC2 (Hsa)
- B3gat2 (beta-1,3-glucuronyltransferase 2): implicated via orthology, IEA based on B3GAT2 (Hsa)
- Fas (Fas cell surface death receptor): marker via orthology, IEA based on FAS (Hsa)
